Organism: Homo sapiens
Source: ENCODE eCLIP, as collected in the RBP Gene Set Collection v1.0
Content: genes whose RNA carries reproducible eCLIP peaks of the protein in the named cell line

Bound RNAs (1507):
NDEL1, NR2F2, ARSB, CYP27A1, SIAH1, PHLPP1, ANXA4, TAF15, ACSF2, USP10, ANKRD17, TMEM181, TMEM214, RBAK-RBAKDN, GDI2, NELFCD, TBC1D4, MED13L, EEF2, COX7A2L, ZUP1, GFPT1, UBAP2L, SPECC1L-ADORA2A, FANCL,
SMYD3, CALCOCO2, DDX17, SNHG6, RBM33, TRMT11, CAND1, STAG1, EME2, HNRNPH1, PMS2P3, PNRC1, MSH5-SAPCD1, OGT, NCLN, RHOF, FBXO11, DHX37, AFF4, DBNL, IGF1R, CUL4A, SLC22A23, JMJD1C, ADAM17,
EIF4E, PRRC2B, DCBLD2, MTCL2, ZNF254, AXIN2, GTF3C2-AS2, SASH1, CDK12, CNOT11, HS6ST1, RTCA, FHIP2B, INO80, ANO6, UPF3A, STK4, MAPK14, CREB3L2, ZFAND3, MDM4, ZZZ3, COG5, RNGTT, QKI,
ASAH1, CAPZB, AGBL5, UBTD2, TNPO2, E2F4, BRWD1, LAMA5, SRP54-AS1, DMTF1, CLASP1, CPNE1, CAAP1, SEC24D, PWWP2A, XIAP, ATF7IP2, GARRE1, PRH1, FAF2, SPPL3, CAMKMT, FAM85B, MIR34AHG, TVP23C-CDRT4,
GOLGA3, DNAAF9, ANKHD1-EIF4EBP3, MAU2, FAM114A1, RABGGTB, EIF3A, DIDO1, BCL2L1, CCNI, PTGES3, PABPC1L, AFF1, RNF111, GPHN, MTA2, RPL27, AFMID, IL4R, SENP3-EIF4A1, CAB39, MPC1, HUS1, TRIM71, DHCR24,
TMEM147-AS1, PSMA3, CRIM1, HIF1A, CYB5A, RYBP, UBE4A, SRSF1, RPL7L1, IWS1, UGDH, RAB30-DT, KDELR2, ZNRF1, ASGR2, SLX9, TRPM7, AGFG2, EXOC6B, SIPA1L3, THRB, KHNYN, RPS14, RALGAPA1, TMBIM4,
ARFGAP3, INSIG2, N4BP2L2, ADIPOR2, RNPS1, SEC24B, MMADHC, HDLBP, RNF121, TRAP1, PTPRG, HNF1A-AS1, PHF20L1, SNAP23, SEC63, PSME3IP1, RABL6, TBC1D8, DNAJC3, PLPP5, LINC00511, ARFGAP1, TGFBR2, ETV4, COQ9,
UBIAD1, CBX3, RANBP2, ELP4, NUP43, GANAB, CSNK1A1, ZNF148, LINC02323, XPNPEP3, ZRANB3, NSD2, HNRNPA2B1, PARGP1, CSNK1D, XPO5, USP48, THRB-IT1, ANKRD11, SEPTIN9, NUP62, DRAM1, BAIAP2L1, CYB5B, SKI,
ACOX1, LRBA, FRS2, INSR, NISCH, RPS16, URGCP, RERE, PYM1, STIM1, TM9SF4, ADGRA3, OSMR, DLGAP4-AS1, PNKP, BBX, DDX3X, KDM4C, MAPK6, MBD5, PRPSAP1, SPECC1L, CHD9, HGD, POLR3E,
TNRC6A, AK3, RABGEF1, STRBP, EPCAM-DT, TF, SMARCC1, SCLY, PAQR8, SEC14L1, CNN3, ZMYM2, SP3, PDE8A, PROC, ATP6V0A1, YME1L1, ARHGEF10L, MAGI1, ABHD17B, TFDP1, NRIP1, PUS1, RPL9, ARHGEF28,
HEATR1, RPS6KB1, CHD1L, ANAPC7, YWHAQ, IMMP2L, NCOR2, GATAD2B, MFN1, TOM1L1, PON2, ELP1, LSS, SEC23IP, WIPF2, ASXL1, PGLS-DT, GNPAT, AKT1S1, DNAJC11, UBQLN1, HAGH, MIA2, BACH1, RILPL1,
ANKRD49P2, ACACA, AGAP1, MGRN1, SIK3, OSBPL9, SEC16A, RCOR1, LCOR, ATAD1, RBMS1, NPIPP1, ZNF121, RAB11B-AS1, TBL2, TEX22, NPAS2, A2M, FKBP10, FAM135A, GOLPH3, MTRF1, FCHO2, SMG1P1, HSP90AB1,
HEATR5A, LIN28B, PRPF8, BAZ1A, KDM6B, GAS5, TIAM2, IL4I1, HAPSTR1, UBA2, CNBP, MTSS1, DUSP16, SNTB2, RPS24, PHAF1, RPTOR, FBXO9, MOSMO, HM13, ABCC10, TENT4B, SNTB1, GRB2, SPG11,
SRPK2, SERF2, CDC42EP4, DNAH14, CAPRIN1, MORF4L2, ARFGEF1, NDUFV3, DAZAP1, CFLAR, MYSM1, GET4, AMD1, EIF4EBP1, DIP2B, SNHG20, ZNF432, ANKRA2, DDX55, GTPBP3, SAT1, TM9SF3, RBPMS, NKTR, CTTN,
IP6K1, RRAS2, GSPT1, SSB, HNRNPC, SRCAP, AGT, AUH, LPIN3, NUP98, PKN2, CRLS1, AKAP1, UQCC1, LENG8, C6orf62, LCAT, XPO6, NUDCD3, RALY, ATL2, SESTD1, MACF1, PANK2, AP3D1,
SH3PXD2A, C1RL, ZEB1, MIER1, INTS14, UBE3D, SCAF8, RNASET2, EDA, DPY19L1P2, DDX27, SLC38A2, SNX6, LUC7L3, SNRPN, RBAK, TRA2B, MAN2A1, MDM2, RPS10-NUDT3, BRD2, ARHGAP18, SLC35G2, SPTBN1, CTDSPL,
LINC01089, PDPR2P, CTNND1, ZNF562, SRC, HNRNPR, ZC3H14, EIF4A2, RBM4, PUM1, RPS6KA3, YBX1, SRP72, UVSSA, FAM107B, PPARD, MIA3, BRD1, ZNF516, TMEM138, NUP153, DENND4A, FBXO31, ABCG5, KLB,
WDR82, PRPF40A, EDRF1, INTS11, EHMT1, PPP2R5E, ATAD3B, RAB5A, CEP44, YAP1, GARS1, FNIP1, RRBP1, P4HB, QPRT, MORC2, CHPT1, SULT1A1, LPIN2, PRPF3, FAM120B, RC3H2, SNORD3B-1, MICU3, IL6ST,
MIER2, ALDH3A2, MXD1, CABIN1, GAK, RPL23, PAPOLA, AK6, LUC7L, SBDSP1, MGAT4A, USP31, SF3B3, TRAPPC8, BLCAP, PHYHIPL, ERI2, SLC25A13, MTAP, PLEKHB2, EPC2, C2orf42, CSTF3, POR, DHRSX,
JADE3, UTP4, RC3H1, SRRM2, SLC20A2, DENND5A, SAE1, IARS1, ATP5F1B, MED13, MVD, YIPF4, ASH1L, TMEM248, CFI, B4GAT1-DT, POM121, ATXN2, PDXK, DDB1, EPB41, AHCTF1, WWC2, SLC23A2, NCKAP1,
ATP13A3, MNAT1, GSR, SHB, SMARCB1, PDE4D, SLC35E2B, XPO1, ASPSCR1, TNPO3, XPOT, CANX, MRNIP, SORT1, TBCK, HYCC2, ZNF337, CHD6, PPP1R9A, ZNF780B, KPNA2, COX19, SPTSSA, TMBIM6, SYNJ2,
EPB41L5, NPTN, ELP2, RPS4Y1, RAP1B, MAP4K4, NUP214, DHX15, SMIM14, PTBP3, PTCHD4, YBX3, DCTN5, APP, UBE2W, LRMDA, MAN2C1, GATAD2A, CYTH1, MTMR12, KANSL1, ABCA11P, ST6GAL1, SRSF3, QRICH1,
FANCC, LRP5, AKAP8, LINC03073, SUPT3H, CHN2, MYBBP1A, HIVEP2, XNDC1N-ZNF705EP-ALG1L9P, TM7SF3, CNOT6, ABL2, HDAC4, KLHL6, EML4, SPRED2, TXLNGY, SUMF1, SFXN2, GRK5, PDS5A, EIF4A1, CBFB, MMS19, EIF2S3,
PSAT1, PCBP2, WDR43, ITPR2, RNF123, NDUFV2, TBL1XR1, SMARCA1, LTBP3, SLC1A4, SOX5, SURF4, ACSM3, RBPJ, PTPN11, HMGB1, SLC4A7, TRA2A, RAB3GAP1, RAD23B, PARN, WASF2, HMBOX1, NAPB, CCAR1,
ACIN1, MTX2, SLC31A1, CASC19, SNHG32, CROCCP2, NME6, RANBP3, ETNK1, ZNF217, ENC1, RAB2B, STX16-NPEPL1, IFNAR2, ALB, CELF1, TBC1D16, GIGYF2, PARD3, TULP4, ZSWIM5, HOMER2, COG4, DDX50, MSI2,
PPP1CB, PPP4R2, UTRN, ZNF587B, LARP4B, AP2A2, ZC3H15, ATP13A1, RASA1, NPC1L1, DENND5B, ABCC6, DCDC2, FN1, KIAA0232, ATF2, ACSL4, MLLT6, SNURF, METTL17, MAML2, ITIH2, FOCAD, NAA25, SMAD4,
USP3, RPL26, RPS3A, MFSD8, RARS2, ARID1A, NUP58, LRRC8D, UBE2E1, CDC14B, PHYKPL, RRN3, HERPUD1, DYRK1A, OXNAD1, ZBED6, GTF2IP7, CDHR3, CCNYL1, TMED10, GNAQ, ANKS3, ITFG2, GNB1, ARL5A,
DDX18, CHFR, CKLF, TOX3, RALGPS2, PLCXD1, DCUN1D3, ZC3H11A, RAB10, GNAS, LSM12, HABP4, NAA40, ETFA, ABL1, XXYLT1, ROBO1, ADI1, ATP2A2, RFX7, TACC1, FCHSD2, LIMS1, SUZ12P1, DLG1,
FTO, COL9A3, PRR4, UBE2E3, SF3B4, ZNF626, MAGI2-AS3, HERC4, ELF1, ACYP2, CSE1L, ESCO1, PPP2CA, STRN3, NAA16, TCF7L2, ZCCHC7, NFE2L2, SLC25A16, RPS10, ATXN7L1, ACSL3, EP400, HMGN4, RBM6,
MBNL1, IDE, TAOK1, ABCD3, RCC2, EFCAB13-DT, GREB1, CHASERR, CHD2, PKD1P6, FLNB, SNHG17, PMM2, KDM7A, CNOT6L, VASP, ARL8B, PHF20, MMADHC-DT, TOP1, HSD17B12, PLCB1, SPRY4, SLC30A6, ZNF638,
BCL6, ERRFI1, RBBP5, TNFRSF10B, SH2B1, TCF25, TCF12, AMBRA1, TFB1M, ASNS, LARP4, AHDC1, ANPEP, PRRC2C, SND1, SQSTM1, TMEM263, SUN1, THTPA, ANKRD13D, MLLT10, ZMYND8, STARD7, SDF4, AOPEP,
ZBTB44, RHPN2, ABHD14B, SFPQ, ADK, SH3D19, ZFC3H1, CDK13, CCNT1, TANK, REV3L, FOXN2, MPST, RAPGEF6, YWHAE, PSME4, VMP1, SELENOP, DDX46, MGAT1, VPS39, NOL9, SLC38A1, ANKRD10, LINC-PINT,
PCBP4, NCOA2, REL, LPP, TGIF1, BCAT1, FAM168B, UTP6, HECTD1, JARID2, USP34, RREB1, RANBP9, SNX14, PHRF1, ZNF189, GPC3, REPS1, ZNF721, VIL1, NHSL1, DDX6, SPOPL-DT, ORC2, TPD52,
ZNF551, AKR1C3, OGA, LUC7L2, TNKS, ARID4B, PDPK1, CMIP, XRCC5, YEATS2, HNRNPU, SCFD1, ZMYM1, TTC19, SPOP, LRPPRC, SEC23A, MTA1, GTF3C1, ARIH1, COBLL1, PAFAH1B1, AARS1, MCTS2, HP1BP3,
TMEM39A, KLC1, GNPNAT1, SLC35D2, F2, AJUBA, MRPL20, ELOVL2, EIF6, CERS4, GNG4, L3MBTL4, TRPC4AP, OSBPL3, PHF14, PAN3, WWOX, FDPS, MATR3, SCMH1, TAS2R14, ZCCHC14, TNRC6B, SLC38A4-AS1, ARHGAP5,
PYGL, RCC1, SGPL1, ENAH, UBE2V1, MKLN1, GTF2I, DDN-AS1, UBE2H, SFXN5, DEAF1, MYO19, DDI2, NAA50, ATM, EIF4EBP2, NCOA3, LRIF1, TRIM24, COPA, RELN, GMDS, CDC7, R3HDM1, TCF20,
MARK4, TERF2IP, NOL10, TAS2R31, GTPBP2, PAK2, MLH1, KANTR, BRD4, ZFAS1, WDR59, LATS1, UIMC1, TPT1-AS1, NUBPL, SLC2A1, CLTC, PRKAB2, PRDM10, KMT2E, LARP1B, D2HGDH, HTT, TBC1D10B, FBXL4,
TM2D1, C1GALT1, TFDP2, JPX, CTBP1, WIPI1, CHKA, PLEKHA5, STK39, SNHG14, ARIH2, DBF4, RPLP0, FASN, ERBB3, SEPTIN2, NOB1, ZNF587, FGL1, MAN1A1, HLF, UBAP1, SLC25A3, ZC3H4, WWTR1,
BDH1, ZNF207, RIF1, YTHDF2, POLR1A, NPRL3, PRPF39, PPHLN1, SSR3, CIRBP, SYNCRIP, DOCK5, RAB1A, TBC1D23, DLGAP1-AS1, FTX, MAP4, CREB1, UBXN4, BTBD19, CNOT2, ARID3A, TRIP12, NEDD8, TRMT61B,
WDR20, GSAP, CNOT1, TAX1BP1, YTHDF3, EPS8L2, RPS18, SENP6, XRN2, ESYT2, STAU2, ITGB1, PIEZO1, RBCK1, ACLY, NEMF, FBXW2, CCNL2, POM121C, PTTG1IP, PNISR, PLEKHA1, PCBP1-AS1, SPIRE2, PPIL2,
MKKS, FAM168A, AIG1, RTEL1-TNFRSF6B, VAPA, TTC28, SNHG4, C14orf119, RPS29, TAMM41, MYC, GOSR2, FUS, KIZ, ZNG1E, ST3GAL2, AKR1C1, CLSTN1, TMEM14B, KTN1, DPY30, RABGEF1P1, CDR2, GTPBP4, DSP,
ANP32A, PTBP2, ASXL2, AP1G1, ATXN1, SEC23B, FAM169A, RHBG, PSPC1, SLC20A1, CPPED1, PURPL, GPT2, TFRC, SAFB, HSPE1-MOB4, SH3BP4, GORASP2, PIP4K2B, PHC2, APOB, PPP1R37, SNX5, MBTD1, LINC00662,
AGPS, ADNP2, ATE1, MRPL52, ARID2, VEZF1, TOR1AIP2, CHMP4B, CLK1, LINC03009, BCAS3, PDE3B, ARL17A, SHANK2, YWHAB, RPRD1A, ANAPC5, FOXK2, ATP5F1A, KLHDC4, AGFG1, SETD2, ZNF251, QRICH2, CMTM8,
LDLR, TMEM161B, UBE2V2, DPM1, ERBIN, ZFHX3, SSR1, NPHP4, MORF4L1, GPC6, ZNF518A, TTC39B, SON, MEF2A, NPEPL1, NBR2, SFT2D1, PDHA1, PACSIN2, KBTBD2, ABCC1, DOCK1, CDS2, MZF1-AS1, IFNAR2-IL10RB,
IMPA1, GUSBP18, LYPLA1, NBR1, GLT8D1, METTL22, CASC3, ANKHD1, IKBKG, SLC39A11, TMEM230, STAT3, ARHGEF12, PCM1, SH2B3, NF1, TRAPPC12, NUFIP2, KRIT1, EIF4G3, PAWR, R3HDM4, MTHFD1L, THOC2, PRPF38B,
PHGDH, MOB1A, TENT2, PROX1, RPRD2, PRKAA2, RAB7A, TJP2, SCAF4, NSRP1, CDK2AP1, NFATC3, BTBD7, SMG6, LRCH3, EHBP1, SETD5, UBE2R2, ADGRG6, FMC1-LUC7L2, EIF1, SAMD4A, NCOA4, CFDP1, PIAS1,
CEMIP2, ERLEC1, ATG4B, USP32, CADPS2, TRIO, PEDS1-UBE2V1, GATC, PKP4, ROCK2, EGLN3, EPB41L2, BIRC6, ITCH, DNAJC5, EEF1D, PTPN12, ATP11A, CNNM2, ZGPAT, DDX19A, PSPH, PTCD3, MKRN1, RTEL1,
MERTK, NDUFS1, ZMYM4, COA1, PPP6R3, CAPZA1, RPL4, SREBF2, NUDT3, ARID1B, AFDN, NCOA6, MBTPS1, PRAG1, TEAD4, TTC3, MED23, CCT6A, GCLC, PPFIA1, PICALM, SRPK1, CBFA2T2, ETF1, MOV10,
DOK6, ILF3, CEP43, TXNDC15, EVA1A, SPATS2L, MEMO1, PSMA6, TSC22D1, VPS37A, ASMER1, RSPRY1, DCAF6, MARCHF7, PRKCA, USP36, CNNM3, SLC7A11, PWWP3A, TPD52L2, METTL15, WNK2, ANP32B, NRBP1, SYMPK,
KAZN, SDC2, NABP1, HSPG2, AACS, CDK9, ESF1, HPCAL1, MARK3, ZFHX2-AS1, RNF149, LYZ, PIKFYVE, FEZ2, NAP1L1, WDR55, TMEM123, SMG7, PRORP, FAM171A1, EEF1AKMT2, NUP210, DLEU1, IGF2BP1, FLCN,
CENPV, SLC43A1, CRK, MBNL2, ZNF33A, ZNF146, CYTH2, HYPK, VAPB, WDR4, SMC5, EXT1, MYO6, THRAP3, TUT4, PHF3, ITPA, ARPC1B, ZNF529, FOXP1, ZHX2, RAB6A, WNK1, CBR4, GK,
TNPO1, IGF2BP3, DHX9, PPP6R2, LSM14A, UBE2O, NFYC, VDAC1, UBE2D3, ABCD4, RAB11B, NPLOC4, MGAT5, B4GALT5, PKD1P6-NPIPP1, LRSAM1, PPARA, RFWD3, USP22, KANK1, UBE2K, IQSEC1, ADSL, STAU1, FBXW11,
FOXN3, TXNDC11, TRPV1, EIF4B, INTS6, ABCA5, MMD, UBE2F-SCLY, ZNRF3, ATRX, TMEM135, UBAP2, LINC02008, FNDC3B, GLS, ITGA6, GLUD1, YTHDF1, HSPD1, PSMA7, NKD1, CDYL, NFAT5, PPP2R5A, TBL1X,
PSMB5, SMAD3, EFHC1, MSL2, SLC39A14, PRKAR1A, EP300, SLC25A40, NPM1, BMS1P4, FOXO3, CUL3, TNFRSF21, YJEFN3, OSBPL10, U2SURP, MCM8, NUTF2, FMNL2, TIA1, RACK1, RSL1D1, LYRM4, NINL, ATIC,
TGFBR3, DLGAP1-AS2, TASOR, PCID2, FOXO1, FTCD, PSMD12, SEC31A, CKLF-CMTM1, ZNF248, S100PBP, GPATCH8, NFIA, MTUS1, ZC3H18, CCNT2, EZH2, PLD1, IGF2BP2, ARFGEF2, CTSA, PTPRN2, YARS1, CTSB, ANKIB1,
PUM2, VAV2, ZNF8-DT, IBTK, RPS6KC1, KMT2B, AMBP, GGA2, PTK2, HMGXB3, EXOC7, VWA8, ELMOD2, PHF10, DAGLB, GLG1, DNMT3A, VMAC, VPS54, GLRX3, CYP51A1, SNHG3, SOS1, AGAP4, GIT2,
URI1, HNMT, CUX1, NUP155, KDM6A, PPP4C, CLEC2D, SMG1P3, ZNF292, NSMF, STK24, MAGI1-IT1, ITFG1, DLG5, ZFAND6, NEDD8-MDP1, RPL5, RBM12, SS18L1, WDR33, UBE2F, RPS27A, HNRNPM, OVOL2, RBM39,
CDC73, YY1, RUFY1, TVP23C, NDRG1, TBCD, ETV5, CUL1, CLHC1, ANKRD18A, PGM3, PIP5K1A, PPP2R2A, ERH, MTG1, LDHA, FBXO28, CDK6, MAP3K4, MGA, HNRNPLL, PGRMC2, ZFR, SRSF7, KPNB1,
PCMT1, ETS2, MGST2, GOSR1, ZNF609, RPRD1B, OIP5-AS1, MLXIPL, MAP4K3, DDX5, BPTF, PVT1, KPNA5, ZFX, PTPRK, ANKRD10-IT1, ORC4, ILKAP, NDUFAF5, MSH5, TRIM27, FARP1, NOP58, TNRC18, TMEM165,
CEP83, ACSS2, TLE1, RETREG3, TARDBP, KIFC3, XNDC1N, STK3, NEDD9, NDUFA10, WWP1, XGY2, NONO, ACYP1, RBM25, RPS17, BMS1P4-AGAP5, ABCC3, SOD2, TFPI, MRPL14, OSTC, TRIB3, SHTN1, TRAM2,
TNS3, FAM222B, LMBR1, SECISBP2, FANCA, LENG8-AS1, URGCP-MRPS24

RNA-binding protein and cell line: HNRNPC HepG2
